# L-cysteine transport

Organism: Rattus norvegicus
Source: Gene Ontology annotations
Aspect: biological process
Evidence codes: ISO sequence orthology; ISS sequence or structural similarity

The directed movement of L-cysteine into, out of or within a cell, or between cells, by means of some agent such as a transporter or pore.

Genes annotated directly (2):
- Nfe2l1 (NFE2 like bZIP transcription factor 1): acts upstream of or within, ISO
- Slc1a1 (solute carrier family 1 member 1): involved in, ISS; ISO

Further genes annotated to more specific terms (3):
- Mfsd12 (major facilitator superfamily domain containing 12)
- Slc1a2 (solute carrier family 1 member 2)
- Slc7a11 (solute carrier family 7 member 11)

Identifier: GO:0042883
Parent terms: is a sulfur amino acid transport; is a neutral amino acid transport; is a L-amino acid transport
Child terms with annotated genes: L-cysteine transmembrane transport (4)
